Organism: Homo sapiens
Source: Harmonizome dataset ESCAPE Omics Signatures of Genes and Proteins for Stem Cells
Set type: PubMedID
Association: gene-PubMedID associations by PubMedID of publication reporting gene signature
Measurement: association by data aggregation

Genes (8):
ESRRB, PELO, REST, RIF1, SALL4, SP1, TRIM28, ZNF609

Set: Protein_NR0B1_17093407
Study: PMID:17093407
